Organism: Danio rerio
Source: FishEnrichr library Phenotype GeneRIF Predicted zscore
Set type: genes predicted for the term from their co-expression with genes already linked to it

Genes (93):
- ackr3b (atypical chemokine receptor 3b)
- ajuba (ajuba LIM protein)
- akt2 (AKT serine/threonine kinase 2)
- amotl2a (angiomotin like 2a)
- and1 (actinodin1)
- angptl2b (angiopoietin like 2b)
- boc (BOC cell adhesion associated, oncogene regulated)
- cav1 (caveolin 1)
- cav3 (caveolin 3)
- cd2ap (CD2 associated protein)
- cdh2 (cadherin 2, type 1, N-cadherin (neuronal))
- cdon (cell adhesion associated, oncogene regulated)
- cemip2 (cell migration inducing hyaluronidase 2)
- chrnd (cholinergic receptor nicotinic delta subunit)
- col11a2 (collagen, type XI, alpha 2)
- col18a1a (collagen type XVIII alpha 1 chain a)
- col1a1a (collagen, type I, alpha 1a)
- col1a1b (collagen, type I, alpha 1b)
- col4a5 (collagen type IV alpha 5 chain)
- col4a6 (collagen, type IV, alpha 6)
- creb3l2 (cAMP responsive element binding protein 3 like 2)
- cxadr (CXADR cell adhesion molecule)
- dag1 (dystroglycan 1)
- dld (deltaD)
- dusp6 (dual specificity phosphatase 6)
- egfl6 (EGF like domain multiple 6)
- enc3 (ectodermal-neural cortex 3)
- epha4a (eph receptor A4a)
- ephb4b (eph receptor B4b)
- ewsr1a (EWS RNA binding protein 1a)
- fbn3 (fibrillin 3)
- fgfr1a (fibroblast growth factor receptor 1a)
- fgfr2 (fibroblast growth factor receptor 2)
- flncb (filamin C, gamma b (actin binding protein 280))
- fras1 (Fraser extracellular matrix complex subunit 1)
- frem1b (Fras1 related extracellular matrix 1b)
- frem3 (Fras1 related extracellular matrix 3)
- fzd2 (frizzled class receptor 2)
- gatm (glycine amidinotransferase (L-arginine:glycine amidinotransferase))
- gfpt1 (glutamine--fructose-6-phosphate transaminase 1)
- gli1 (GLI family zinc finger 1)
- gli2a (GLI family zinc finger 2a)
- gli2b (GLI family zinc finger 2b)
- gpc4 (glypican 4)
- hmcn2 (hemicentin 2)
- hoxc9a (homeobox C9a)
- igf2bp1 (insulin like growth factor 2 mRNA binding protein 1)
- isl2a (ISL LIM homeobox 2a)
- ism1 (isthmin 1)
- itgav (integrin subunit alpha V)
- jam3b (junctional adhesion molecule 3b)
- krt8 (keratin 8)
- lama5 (laminin subunit alpha 5)
- lamb1a (laminin subunit beta 1a)
- lfng (LFNG O-fucosylpeptide 3-beta-N-acetylglucosaminyltransferase)
- meis1b (Meis homeobox 1 b)
- met (MET proto-oncogene, receptor tyrosine kinase)
- myh10 (myosin, heavy chain 10, non-muscle)
- myh9a (myosin, heavy chain 9a, non-muscle)
- myo18aa (myosin XVIIIAa)
- net1 (neuroepithelial cell transforming 1)
- ngs (notochord granular surface)
- notch3 (notch receptor 3)
- ntn2 (netrin 2)
- pard6gb (par-6 family cell polarity regulator gamma b)
- plod1a (procollagen-lysine, 2-oxoglutarate 5-dioxygenase 1a)
- plxnb2a.1 (plexin b2a, tandem duplicate 1)
- prtgb (protogenin homolog b (Gallus gallus))
- ptch2 (patched 2)
- rab11a (RAB11a, member RAS oncogene family)
- rock2a (rho-associated, coiled-coil containing protein kinase 2a)
- rpl5a (ribosomal protein L5a)
- scrib (scribble planar cell polarity protein)
- sdc2 (syndecan 2)
- sec31a (SEC31 homolog A, COPII coat complex component)
- smo (smoothened, frizzled class receptor)
- smyd1b (SET and MYND domain containing 1b)
- smyhc1 (slow myosin heavy chain 1)
- sox9a (SRY-box transcription factor 9a)
- sp9 (sp9 transcription factor)
- sparc (secreted protein, acidic, cysteine-rich (osteonectin))
- thbs4b (thrombospondin 4b)
- tnnt2c (troponin T2c, cardiac)
- tnnt3a (troponin T type 3a (skeletal, fast))
- tp63 (tumor protein p63)
- vangl2 (VANGL planar cell polarity protein 2)
- vclb (vinculin b)
- vwa2 (von Willebrand factor A domain containing 2)
- wls (Wnt ligand secretion mediator)
- wnt5b (wingless-type MMTV integration site family, member 5b)
- yap1 (Yes1 associated transcriptional regulator)
- ybx1 (Y box binding protein 1)
- znf503 (zinc finger protein 503)

Gene set: hypochord development
